Organism: Homo sapiens
Source: Harmonizome dataset HMDB Metabolites of Enzymes
Set type: metabolite
Association: protein-metabolite associations by manual literature curation
Measurement: association by literature curation

Genes (34):
DGAT2, LIPC, APOA1, MOGAT1, APOC3, MOGAT2, PNLIPRP2, LPL, LIPA, CD36, APOA4, P4HB, PNPLA3, PNLIP, MTTP, DGAT1, PNLIPRP1, CPT1B, CES1, SLC27A1, CPT1A, CEL, CPT2, APOA5, PLB1,
MGLL, MOGAT3, LIPG, LIPF, LIPE, APOB, CETP, PNPLA4, APOE

Set: TG(24:0/20:3n6/18:1(9Z))
Link: http://www.hmdb.ca/metabolites/HMDB47441
